Organism: Caenorhabditis elegans
Source: Gene Ontology annotations
Aspect: biological process
Evidence codes: IGI genetic interaction; IMP mutant phenotype

Genes annotated directly (2):
- hch-1 (Zinc metalloproteinase nas-34): involved in, IMP PMID:8861940
- ace-3 (Carboxylic ester hydrolase): involved in, IGI with ace-1, ace-2 PMID:3272166

GO term: hatching
The emergence of an immature organism from a protective structure.
Identifier: GO:0035188
Parent terms: is a organism emergence from protective structure; part of multicellular organism development
